Organism: Mus musculus
Source: Gene Ontology annotations
Aspect: cellular component
Evidence codes: IBA biological aspect of ancestor; IDA direct assay; IEA electronic annotation; IMP mutant phenotype; ISO sequence orthology

Genes annotated directly (2):
- Col1a1: part of, IMP (part of dermis connective tissue) PMID:7790374; IDA (part of tooth) PMID:8018053; IBA; IEA; 1 more
- Col1a2: part of, IDA PMID:7825727; IBA; IEA; ISO

GO term: collagen type I trimer
A collagen trimer containing alpha(I) chains. The most common form of type I collagen is a heterotrimer containing two alpha1(I) chains and one alpha2(I) chain; homotrimers containing three alpha1(I) chains are also found. Type I collagen triple helices associate to form banded fibrils.
Identifier: GO:0005584
Parent terms: is a fibrillar collagen trimer
